Organism: Homo sapiens
Source: ChEA3, GTEx co-expression library
Content: the 300 genes whose expression follows the factor's most closely across GTEx samples

Co-expressed genes (300):
SPIN3, DFFB, ZNF337, CROCCP3, TRIM52, NSD3, TRMT10B, LINC01772, MIR4453HG, ZNF493, ZNF37A, ZNF169, ZNF248, ZBED8, ZNF767P, ZSCAN26, TAS2R4, ZNF549, ZNF286A, CAPN10-DT, MCM3AP-AS1, GPALPP1, ABCC10, ZNF74, ZNF37BP,
TRANK1, ZNF605, ZNF286B, HNRNPA1L2, LINC02449, ZNF519, TAS2R14, ZNF320, ZFP14, ZNF594, RBM4B, ZNF445, USP45, ZNF32-AS1, ZNF816, PWWP2A, SPOUT1, RPAP2, YEATS2, TAS2R5, ZNF528, STAM-DT, KMT2A, ZNF283, ZFP82,
ZNF781, ZNF182, PAXIP1-AS2, ZNF780B, C2CD5, MAP3K12, DCAF17, MUTYH, SARM1, ZNF175, CPSF6, UPF3B, TRAPPC2, RBM10, LUC7L3, AGK, ZNF30, JRK, ZNF133, PRRT2, KIAA1614, ZNF862, ZNF793, RAD51-AS1, ZFP37,
PRANCR, ZNF732, TRIM65, E2F5, DTX3, ZNF497, PMS2P3, PSPN, STARD4-AS1, RBFADN, TMEM120B, HECTD4, ZNF790-AS1, RBFOX2, PRR3, ZNF702P, SMG1P7, ZNF738, PNISR, ZNF382, STX16, ZNF484, PLEKHA8, ZNF540, C1orf220,
OSGEP, ZNF566, ZNF461, KRABD4, TRIM3, ZNF510, HINFP, PDE6C, LINC02102, ZNF630, CRYGS, SLC35E2B, ZNF841, CERS5, MPHOSPH8, ANKS3, RGS17, C20orf204, PUS7L, RAD52, ZNF585B, DROSHA, POGZ, ZNF347, PROX2,
CELF1, MTERF4, TNRC6A, ZNF285, ANKS6, LRCH3, RCCD1, NLGN2, PURB, UBAP1L, ZNF225, ZNF252P-AS1, ING5, ZNF221, ZNF157, ZSCAN30, CFL1P1, PRPF39, WSCD2, PRRC2B, GPRASP1, ZNF418, BICD1, ZNF512, PLXNA3,
MRNIP, LINC01089, PKD1, EML5, TRIM68, KDM4C, MTCL2, ZNF718, SLC35E2A, TIA1, TBCK, ZNF227, SNRNP70, ZNF112, KCTD6, ZNF284, MKRN7P, ENO2, AARS2, ANKZF1, ARL10, USP48, CTBP1, ZNF665, KCNAB3,
ZNF235, PCDHA2, LINC00115, ZNF776, ADAM20P1, TMSB15B, ZNF260, ZNF334, ZC3H12B, MTCL1, HCG25, NEIL1, ZNF615, TTC28-AS1, SRSF1, LRRC74BNL, FAM156B, SOX12, PCNX2, NRXN3, ZNF660, ZBTB12, AJM1, CAMKK2, ZNF253,
ZKSCAN7, SHF, GNB5, ZNF491, MATCAP1, ZNF250, SUPT7L, ZNF517, ZNF14, ZNF439, STXBP5L, NREP, GVQW3, ADAM22, HEATR6, RRP7BP, CNTNAP1, SEC24B-AS1, RNF215, MAPK8IP3, XKR7, KCND2, RUSC1, RPL32P3, ZNF514,
ING4, AP4B1-AS1, HSD17B1, ZNF397, ZSCAN23, ZBTB41, CLUHP3, ZNF83, ZNF506, SRRM3, ZNF721, ZIC4, KRABD5, PRELID3A, TAS2R19, BRICD5, CAPRIN2, ZNF417, SYT2, LINC00304, EPM2AIP1, PCDHA8, ZNF582-DT, ZNF740, DGKE,
BIVM, ZNF696, VSX1, ZNF132, TMC2, CACNA1A, CNPY1, TSPYL3, MMP24, DNAJC9, KHDC1, TRAF3IP2-AS1, KCNC1, PAXIP1-DT, C20orf203, NKAPP1, TUBGCP4, NPTX1, PPFIA4, CAMK4, ZFP30, DEF8, PSIP1, GDNF-AS1, RGS11,
MICAL3, ACAP3, ALS2, RBFOX3, SLC26A10P, TUBGCP6, RUFY2, AKAIN1, SLC35F4, RUNX1T1, KCNK9, MYT1, GRM4, PGBD1, EZH1, CHN2, RNF112, ZFAND6, SLC8A2, BARHL2, MIR124-1HG, CLVS2, ZRANB2, GABRA6, PCDHGC4

Transcription factor: ZNF785 (zinc finger protein 785)
